# polyamine transmembrane transporter activity

Organism: Gallus gallus
Source: Gene Ontology annotations
Aspect: molecular function
Evidence codes: IBA biological aspect of ancestor; IEA electronic annotation

Enables the transfer of polyamines, organic compounds containing two or more amino groups, from one side of a membrane to the other.

Genes annotated directly (4):
- ATP13A2 (ATPase 13A2): enables, IBA; IEA
- ATP13A4 (ATPase 13A4): enables, IBA
- ATP13A5 (ATPase 13A5): enables, IBA
- SLC45A4 (solute carrier family 45 member 4): enables, IEA

Further genes annotated to more specific terms (3):
- ATP13A3 (ATPase 13A3)
- DDO (D-aspartate oxidase)
- SLC18B1 (solute carrier family 18 member B1)

Identifier: GO:0015203
Parent terms: is a transmembrane transporter activity
Child terms with annotated genes: polyamine:proton antiporter activity (1); ABC-type polyamine transporter activity (2); putrescine transmembrane transporter activity (2); spermidine transmembrane transporter activity (1)
